Organism: Candida dubliniensis CD36
Source: Gene Ontology annotations
Aspect: molecular function
Evidence codes: IEA electronic annotation

Genes annotated directly (1):
- CD36_87370 (protein serine/threonine phosphatase): enables, IEA

GO term: RNA polymerase II CTD heptapeptide repeat phosphatase activity
Catalysis of the reaction: RNA polymerase II large subunit CTD heptapeptide repeat--phospho-L-serine/threonine (consensus YSPTSPS) + H2O = RNA polymerase II large subunit + phosphate.
Identifier: GO:0008420
Synonyms: CTD phosphatase activity; RNA polymerase II carboxy-terminal domain phosphatase activity
Parent terms: is a protein serine/threonine phosphatase activity; is a RNA polymerase II CTD heptapeptide repeat modifying activity
